# PLK1

Organism: Homo sapiens
Source: Enrichr library BioPlex 2017
Set type: proteins that physically interact with the named protein or belong to its complex
Resource: http://bioplex.hms.harvard.edu/

Genes (33):
- MAJIN (membrane anchored junction protein)
- STXBP4 (syntaxin binding protein 4)
- BORA (BORA aurora kinase A activator)
- ERCC6L (ERCC excision repair 6 like DNA helicase)
- TRAK2 (trafficking kinesin protein 2)
- MAVS (mitochondrial antiviral signaling protein)
- DCAF11 (DDB1 and CUL4 associated factor 11)
- TMF1 (TATA element modulatory factor 1)
- C1orf226 (chromosome 1 open reading frame 226)
- SATB2 (SATB homeobox 2)
- ERCC4 (ERCC excision repair 4, endonuclease catalytic subunit)
- RAI14 (retinoic acid induced 14)
- TOPBP1 (DNA topoisomerase II binding protein 1)
- ZC3HC1 (zinc finger C3HC-type containing 1)
- SPAG9 (sperm associated antigen 9)
- CACNG3 (calcium voltage-gated channel auxiliary subunit gamma 3)
- IFTAP (intraflagellar transport associated protein)
- BICD2 (BICD cargo adaptor 2)
- PRRC1 (proline rich coiled-coil 1)
- RGS20 (regulator of G protein signaling 20)
- PAK5 (p21 (RAC1) activated kinase 5)
- FAM53C (family with sequence similarity 53 member C)
- ARHGAP5 (Rho GTPase activating protein 5)
- CENPU (centromere protein U)
- DRICH1 (aspartate rich 1)
- MPRIP (myosin phosphatase Rho interacting protein)
- PPP6R2 (protein phosphatase 6 regulatory subunit 2)
- FEZ1 (fasciculation and elongation protein zeta 1)
- FAM131B (family with sequence similarity 131 member B)
- TBK1 (TANK binding kinase 1)
- CDC20B (cell division cycle 20B)
- LTBR (lymphotoxin beta receptor)
- NOS1AP (nitric oxide synthase 1 adaptor protein)
